Organism: Homo sapiens
Source: Enrichr library Elsevier Pathway Collection
Set type: genes taking part in a curated pathway
Resource: http://www.transgene.ru/disease-pathways/

Genes (58):
- PIK3R1 (phosphoinositide-3-kinase regulatory subunit 1)
- PDPK1 (3-phosphoinositide dependent protein kinase 1)
- PDCD1LG2 (programmed cell death 1 ligand 2)
- PTK2B (protein tyrosine kinase 2 beta)
- CD86 (CD86 molecule)
- SIVA1 (SIVA1 apoptosis inducing factor)
- FYN (FYN proto-oncogene, Src family tyrosine kinase)
- CD40LG (CD40 ligand)
- CASP10 (caspase 10)
- NFATC2 (nuclear factor of activated T cells 2)
- BCL2 (BCL2 apoptosis regulator)
- LCK (LCK proto-oncogene, Src family tyrosine kinase)
- ZAP70 (zeta chain of T cell receptor associated protein kinase 70)
- RIPK1 (receptor interacting serine/threonine kinase 1)
- TNFRSF25 (TNF receptor superfamily member 25)
- BIRC5 (baculoviral IAP repeat containing 5)
- TNF (tumor necrosis factor)
- PTPN6 (protein tyrosine phosphatase non-receptor type 6)
- GRB2 (growth factor receptor bound protein 2)
- DAXX (death domain associated protein)
- CD274 (CD274 molecule)
- CASP3 (caspase 3)
- TNFSF12 (TNF superfamily member 12)
- TNFSF10 (TNF superfamily member 10)
- TRADD (TNFRSF1A associated via death domain)
- CD160 (CD160 molecule)
- DAPK1 (death associated protein kinase 1)
- FAS (Fas cell surface death receptor)
- FASLG (Fas ligand)
- CD80 (CD80 molecule)
- ICOS (inducible T cell costimulator)
- MAP2K7 (mitogen-activated protein kinase kinase 7)
- CASP8 (caspase 8)
- MAP3K5 (mitogen-activated protein kinase kinase kinase 5)
- TNFRSF14 (TNF receptor superfamily member 14)
- CASP2 (caspase 2)
- PLCG2 (phospholipase C gamma 2)
- TNFRSF1A (TNF receptor superfamily member 1A)
- TNFRSF18 (TNF receptor superfamily member 18)
- PTPN11 (protein tyrosine phosphatase non-receptor type 11)
- BAD (BCL2 associated agonist of cell death)
- CTLA4 (cytotoxic T-lymphocyte associated protein 4)
- TNFRSF21 (TNF receptor superfamily member 21)
- TNFRSF10B (TNF receptor superfamily member 10b)
- AKT1 (AKT serine/threonine kinase 1)
- FADD (Fas associated via death domain)
- CD28 (CD28 molecule)
- CD40 (CD40 molecule)
- CASP9 (caspase 9)
- TNFRSF10A (TNF receptor superfamily member 10a)
- BTLA (B and T lymphocyte associated)
- ICOSLG (inducible T cell costimulator ligand)
- PRKCQ (protein kinase C theta)
- PLCG1 (phospholipase C gamma 1)
- TRAF2 (TNF receptor associated factor 2)
- TNFSF15 (TNF superfamily member 15)
- MAP3K7 (mitogen-activated protein kinase kinase kinase 7)
- PDCD1 (programmed cell death 1)

Set: Peripheral T-Cell Tolerance
